GO term: diadenosine triphosphate catabolic process
Species: Nakaseomyces glabratus CBS 138
Database: Gene Ontology annotations
Description: The chemical reactions and pathways resulting in the breakdown of diadenosine triphosphate, a derivative of the nucleoside adenosine with three phosphate groups attached.
Identifier: GO:0015964
Synonyms: diadenosine triphosphate breakdown; diadenosine triphosphate catabolism; diadenosine triphosphate degradation
Parent terms: is a diadenosine polyphosphate catabolic process
Aspect: biological process
Evidence codes: IEA electronic annotation

Genes annotated directly (1):
- CAGL0G04147g: acts upstream of or within, IEA
